SIPA1 (Homo sapiens): relations recorded in MSigDB transcription factor motif sets

SIPA1 has its expression controlled by AR; EGR1; EGR2; EGR3; ELK1; ETS1; ETS2; ETV4; ETV7; FOXJ2; GABPA; GABPB2; GATA1; GTF3A; HNF1A; IRF2; LEF1; MAZ; MEF2A; MYOD1; MYOG; ONECUT1; PDX1; PITX2; POU3F2.
SIPA1 has its expression controlled by SMAD1; SMAD3; SMAD4; SP1; SPI1; SRF; STAT6; TCF3; TEAD1; TFAP2C; VDR; ZBTB18; ZEB1; ZHX2; ZIC1; ZIC3.